Organism: Homo sapiens
Source: GeneSigDB
Tissue: Sarcoma
Study organism: Human
Platform: Custom cDNA Array
Source paper: PMID 15492233, TableS11

Genes (318):
AAMP, ACADM, ACAP2, ACSM3, ACVR1B, ADAR, ADNP, AFAP1, AHCY, AKAP10, AKAP12, AKR1C3, ALOX5, AMFR, ANAPC7, ANKRD1, ANKRD46, ANXA11, ANXA7, AP1G1, APBB2, ARF1, ARF3, ARHGDIG, ARHGEF7,
ARL1, ATP5F1B, ATP5F1C, ATP5MC1, ATP5PF, ATP6V1C1, BAMBI, BCHE, BCL2A1, BGLAP, BGN, BLVRA, BMP2, BPGM, BRME1, C1QB, CALR, CARS1, CASP4, CASP8, CBLB, CD40, CD68, CD8A, CD99L2,
CDC123, CDC27, CDK2AP1, CETN2, CETN3, CHN2, CKMT1A, CKS1B, CLDN10, CLDN5, CLN3, CNP, CNTD1, COCH, COG2, COL8A1, CSE1L, CSF1R, CTBP1, CTDSPL, CUL2, CYTIP, DAB2, DAP, DCK,
DCN, DFFA, DHCR24, DKC1, DLEU1, DMTN, DNTTIP2, DPM1, DSC2, DSG2, DVL1, DYRK4, ECE1, EDNRB, EEF2, EFNB2, EFNB3, ENC1, EPHB1, ERBB4, EREG, ERP29, FARSA, FCGR3A, FCMR,
FDPS, FIBP, FLII, FN1, FOLR2, FZD5, GALE, GBA2, GDF15, GDF5, GFRA2, GLG1, GLO1, GMPS, GNL1, GPSM1, GRB7, GSTM4, GSTO1, GUSB, HCCS, HDAC2, HGF, HLA-C, HLA-DOB,
HLA-DPA1, HLA-DPB1, HLA-DQA1, HLA-DRA, HLA-DRB3, HMGN3, HNRNPF, HNRNPU, HSD11B2, HSD3B1, HSF2, IDS, IFI30, IFNAR2, IFRD1, IL33R, INPP1, IQGAP2, ITGB5, ITGB7, ITSN2, JCHAIN, KCNQ2, KIF5B, KLK6,
KRT6B, LIG4, LOXL1, LPIN1, LRRC17, LRRFIP1, LSP1, LTA4H, MAP3K4, MAPKAPK2, MCRS1, MED13, MED22, MED7, MEN1, MFAP4, MGAT2, MIA3, MLX, MME, MMP19, MMP2, MORC3, MPHOSPH6, MPP1,
MSLN, MTX1, MVP, MYEF2, MYO18A, N4BP2L2, NBPF20, NCF4, NDRG1, NDUFA13, NEDD4, NFIL3, NINJ1, NMT1, NNMT, NOMO3, NONO, NOP16, PABPC4, PAICS, PAK2, PCBD1, PCDHGC3, PCP4, PDAP1,
PDZD2, PER1, PEX13, PFDN4, PFKM, PHKB, PICALM, PIK3CD, PLAUR, PLCB2, PLEC, PLIN3, PLK4, PLP2, PLTP, PLXNA3, PMS1, POLR2E, POLR2G, POLR2J, PPP6C, PRCC, PRKCSH, PRL, PRXL2B,
PSAP, PSEN1, PSMA3, PSMB10, PSMC4, PTOV1, PYGL, PYROXD1, QSOX1, RAB31, RAD51D, RBM34, RFC3, RFC5, RHOC, RIT1, RLF, RND3, ROR2, RPL13A, RPL18, RPL28, RPS16, RPS23, RPS6KA3,
RREB1, S100A11, SCARB1, SCP2, SDHA, SDHC, SEPTIN8, SERPINF2, SF1, SLC31A2, SLC7A5, SLN, SMAD4, SNCG, SNRNP27, SNX2, SOX3, SPEG, SRGN, SRSF1, SRSF9, STAG2, SUPT5H, SURF1, TAPBP,
TCEAL1, TEK, TFAP4, TFDP2, THBS1, THOC1, TIMM17A, TIMP1, TMBIM6, TNFAIP1, TNNT3, TOM1L1, TOPORS, TP53BP1, TSC22D3, TSN, TXNDC9, TYROBP, UBE2E1, UBE2L3, UBE2N, UBL4A, UCK1, UMPS, UNC13B,
UQCRFS1, USO1, USP15, USP6NL, UVRAG, VEGFB, VEGFC, WAS, WASF3, WEE1, WIPF1, XDH, XPNPEP1, ZBTB43, ZER1, ZNF175, ZNF24, ZNF282

Signature: Sarcoma_Lee04_335genes
Supplementary Table 1 List of 335 genes differentially expressed between primary (P) and metastatic (M) tumours *clones that were found by DNA sequencing to have a sequence different from the one originally associated with the I.M.A.G.E. clone ID.
